Organism: Arabidopsis thaliana
Source: AGRIS AtRegNet (part 1 of 2)

DAP-seq targets, PMID 27203113 (5256):
AGL56, AT5G22850, FH3, AT5G36125, CYP706A2, AT4G22800, QRT2, AT2G43610, AT4G21650, AT3G16680, AT5G06330, AT1G20360, AT5G18920, AT1G28700, CUC2, AT2G17060, AT3G13070, AT3G09162, NTRB, AT5G61570, EMF1, AT1G62370, AT2G35380, AT2G26240, PAB1,
AT4G26375, AT3G27860, AT5G12960, AT2G31370, AT5G44310, KAN2, MYB117, AT2G31220, MIF1, PIF4, SCL14, HTB9, AT3G44970, AT3G05540, AT3G31460, AT1G11520, AT4G30230, hemf2, PLP4, MYB61, BNQ2, AT4G11950, AT1G48953, AT5G25840, AGO9,
AT1G53050, AT3G05460, AT3G58250, AT4G14740, AT2G15830, AT1G79150, WAK2, AT3G04350, AT4G10070, MYB83, PHS1, AT2G13460, INV-E, NAC045, AT5G42680, AT1G16760, FRS8, MBP1, WRKY71, AT3G58400, CHX12, GFAT, AT5G38960, AT5G47440, AT3G20975,
AT5G33421, AT1G78520, AT3G57800, AT5G19630, ABCA3, Hrd1A, CYP96A1, PFA-DSP2, AT2G04220, AT2G27980, AT3G50230, AT1G17345, APO1, RIC10, AT3G24250, AT5G38400, AT5G20440, AT4G30320, AT5G50070, AT1G17340, APRR4, TRM3, AT2G39300, AT1G01540, EMB3126,
AT1G63100, AT1G24062, RPL27, AT3G46890, AT3G57840, AT2G24440, IAA20, RUP1, AT-HSFA5, PAO5, AT4G15040, CYP71A25, GLT1, ABCI9, AT1G14600, XTH10, AT1G23170, AT4G24160, AT5G60710, BGAL14, DEG1, AT2G04290, AT5G44400, XYL4, IDD14,
AT4G03873, AT1G14330, FH8, FLA21, AGC1.5, AT3G23350, AT1G20100, GBF6, FAS4, EXPB2, FASS, ABCB19, AT4G26830, RK3, AT4G27052, OBP4, AT2G15340, TAA1, AT5G02540, OZF1, AT1G10300, AT3G46930, TTN1, AT3G44770, GH9B5,
AT3G61390, AT3G15518, SMO2-2, AT1G04570, AT1G69630, AT5G24879, AT1G48400, AT1G61600, AT5G24180, AT3G01190, AT5G40720, LCR15, AT5G61720, AT3G24230, AT2G19920, AT4G24170, AT5G38710, AT1G48070, CYP714A2, ATTPS6, AT2G16230, SKIP1, PDC3, AT5G46200, TTL4,
AT5G33441, LCV2, AT2G04810, AT1G12080, NHX1, AT1G04350, AT1G10890, AT4G33590, AT3G11500, AT2G13116, ACS4, AT4G29100, AT2G46170, CYP79C2, AT4G19980, AR781, REM22, AT1G33670, AT1G51030, AT1G67020, MYB105, AT1G49520, FPF1, AT1G48870, AT2G25910,
AT5G26080, AT5G18420, AT2G42350, AT3G21210, AT1G50280, AT2G27750, AT3G50690, AT5G01380, AT1G18960, AT4G10955, AT1G53330, AT1G73760, AT4G01740, RTFL15, AT4G36790, CHX17, AT1G13370, AT5G44894, DML1, APA1, AT3G08780, AT5G44565, ORP4A, LFR, AT5G36160,
AT5G55520, AT3G58310, AT4G20250, UMAMIT41, AT2G24230, AT1G21000, EDA39, LPR2, GSTU23, NAC016, AT3G06920, CLE42, FBS3, AT4G08800, AT1G57790, AT1G09932, AT5G45113, AT4G17690, AT5G24350, ERO1, HAP8, SZF1, AT2G33190, VSR7, AT1G76800,
AT2G34820, SPHK1, AT1G18470, GPAT5, AT1G21975, AT2G29300, AT3G28790, AT3G58020, AT3G48400, CID10, SWEETIE, AT1G23560, SEOR1, AT1G52450, CYP86C4, GRP9, MPK1, AT1G36500, AT2G05518, AT4G08596, LIS, AT5G26090, AT5G06270, AT1G53550, AT3G13940,
AT1G29025, AT5G04730, AT3G22730, AT4G28570, AT5G52480, UMAMIT29, GL3, AT1G68238, AT3G50300, AT1G34500, NAC101, AT3G09830, AT5G67550, AT1G25300, AT1G47530, SAG21, RLP31, ABCB14, AT3G30280, AT1G53625, AT5G36260, AT2G38500, AT1G54200, AT1G57565, AT4G11540,
AT5G16470, SULTR1;2, AT5G06110, AT1G73160, AT1G61860, IDA, VIT1, AT2G33430, AT4G36390, ABCI21, AT2G15640, GDI1, HIPP22, HXK1, AT4G23500, AT4G01150, GATA23, MSL4, AT2G44780, AT1G48745, AT1G02760, AT1G23330, AT1G78940, AT3G25060, PUP1,
AT4G19460, AT4G32930, AT2G27930, BGLU32, AT5G16090, AT1G17780, AT2G35730, KOR2, AT3G10970, AT3G51265, AT4G10530, AT1G49390, DAR3, ACS7, AT2G32360, AT3G22800, AT3G18773, AT1G23780, SWEET8, CLE11, AT5G11990, GAE6, AT1G13520, ATAUX2-11, AT1G73602,
AT2G32150, HKT1, UBC14, SHP1, AT1G09176, AT5G42940, LBD7, AT1G26400, AT3G18860, ABCG33, AT1G52460, ERF38, AT1G27590, BIP3, AT5G23170, AT5G42505, AT3G15115, AT5G14990, SYP31, AT2G44370, NAC010, AT5G35310, IAA18, LCR40, GGPS4,
RLP11, BPS1, PP2-A11, AT4G08450, AT4G29020, AT5G43120, AT4G11970, AT5G45180, AT2G34530, MYB107, AT5G38870, MUM2, BSK11, AT1G49740, HMT-1, AT1G75090, AT5G39470, AGAL2, AT1G67570, AGL95, AT2G28490, AT3G23172, AT2G01920, AT3G57250, AT1G49290,
AT3G05685, AT1G73480, AT1G31730, BSK6, AT3G49305, AGL72, AT4G28020, AT1G50870, AT1G52085, CBL7, AT3G53065, AT1G80831, AT5G28470, CLE19, AT5G33380, AT1G77830, CHAL, AT3G28170, AT5G61620, FMO GS-OX1, AT3G27340, BR6OX2, RXF26, AT3G07090, ERD5,
AT5G03580, ABCG17, AT4G00750, AT3G60075, AT3G04780, AT4G02005, GALS3, LOG5, AT2G44670, AT1G55604, OEP80, AT4G15165, BPM1, AT4G34560, BEL1, AT1G17970, AT4G39840, AT3G44091, AT1G28323, AT5G07980, AT1G49032, AT1G48510, AT5G01140, AT1G66190, MYB26,
CNGC18, OFP13, AT5G55900, GATL3, AT4G25235, AT5G37710, AT1G24485, AT1G61890, AT1G65120, AT2G14090, SULTR2;1, BLH3, CXE18, AT2G03850, AT3G27050, CRR41, AT1G17270, AT3G45730, PLDALPHA3, AT5G08270, UPL6, AT2G39110, RSW10, MIR823, PUCHI,
AT1G32920, APS2, AT3G60972, AT2G03200, AT3G51980, AT5G42570, PLL5, HEMA2, AT5G52690, EER4, AT5G64090, AT2G29360, AT1G31780, AT4G31680, RPS18C, AT3G53840, AT4G32230, AT1G03440, AT2G25380, RIP5, AT3G56230, PGSIP3, AT3G21937, AT2G01480, AT1G52315,
AT1G44760, AT4G04316, AT1G22410, AT3G13910, RD2, AT1G61730, AT1G77660, AT1G03220, CSLB02, MIR158b, AT1G77770, AT1G61460, AT5G28237, AT1G30750, AT2G42360, AT5G48570, BRG1, AT4G24780, NAC004, AT1G62310, scpl29, AT1G17400, PMEPCRA, MYB48, UGP1,
WNK5, AT1G64180, AT1G22080, UBQ10, AT1G31100, MAN1, AT5G28170, AT5G48940, AT1G08315, AMS, AT1G10410, AT4G25940, AT2G41040, SLG1, ABCD1, AT5G22870, AT1G75960, AT5G54240, AT5G44060, AT5G52270, HT1, ARP2, CRK16, AT3G53960, MIR166e,
LINC4, AT2G28085, AT2G27060, SUVH3, AT5G15010, GGT2, AT2G38180, XTH33, AT4G16770, SCAMP4, AT5G28210, ALS3, IPT7, AT4G39530, PRN, HSD5, AT4G11800, AT5G42050, EMB2744, CHX10, ACS2, AT2G43460, ATL1F, AT3G13010, AT4G22250,
AT4G16745, ADT1, CYP712A2, AT2G35070, AT1G73040, EXL2, AT5G43590, AT5G36270, sks16, AT3G18282, AT5G38000, AT3G51730, AT2G02590, AT5G11730, AT2G28590, SDP6, MBF1C, AT1G16320, AT4G13710, AT5G25360, FRS6, FUS5, AT1G27270, UBC36, AT5G38130,
AT1G01150, AT4G23900, FAP1, CYP707A3, AT4G24440, NAS2, AT1G17360, AT4G35160, MYB79, AT1G68440, AT1G29240, AT1G63140, ALPHA-SNAP1, AT4G17840, AT5G65300, AT4G30650, AT5G31804, SP1L5, AT1G54790, SK13, AT2G10450, G3Pp3, VPS24.1, AT3G46810, NHX6,
XGD1, HA6, AT2G29220, AT3G61290, RALFL19, UGT74E2, AT1G40104, CRU3, AT5G38790, AT4G09455, AT1G48405, AT4G23510, AT4G40070, AT4G24015, AT5G07140, ARD3, AT5G49680, AT5G01150, AT4G33800, HR1, AT1G19835, EICBP.B, AT3G12545, AT3G21945, MYB82,
AT5G37540, NAC053, AT2G45290, AT3G20300, AT3G26782, AT2G12646, CYP81D11, AT1G34110, AT3G47021, MYB85, AT1G52140, AT5G57480, AT3G61185, AT1G48250, TZP, AT3G50900, GID1C, AT1G66990, PUM21, AT3G27895, AT5G53905, TK1b, AT2G04580, AT5G05020, AT1G34042,
SAL2, AT5G49350, AT5G28776, GATA19, AT2G29870, AT4G11570, TUB8, MRLK, AT5G51510, AT3G02750, AT5G42591, IQD13, AT1G15670, STP9, AT4G34330, AT1G14686, CLPP4, AT2G16990, AT1G11640, AT1G66920, AT5G59600, SUT2, AT4G25690, RTFL10, AT3G07070,
RING, IAA30, AT5G43140, AT3G15720, NPH3, AT2G33255, HA4, RGL3, UBQ11, U2.3, LCR46, CYP86C2, AT1G31450, AT1G63950, TEM1, MYB96, ATPXG2, AT5G02940, AT3G26140, AT5G37430, NF-YB5, AT5G27510, CSK, AT5G47060, AT3G47180,
AT4G05310, MGT3, eIF6B, AT5G18015, AT1G07850, OVA6, AT2G12660, PGAZAT, AT2G24170, NAPRT2, AT5G50500, XTH14, AT5G17600, AT2G11880, AT4G37530, RGLG4, BBX28, AT3G51580, AT3G06280, AT1G67856, AT3G30841, AT5G50136, ROPGEF10, AT4G34930, GolS1,
WDL1, RALFL5, AT3G16220, AT3G46500, AT2G34610, RPL, BOR4, AT5G31821, AT1G01448, YUC5, AT1G29730, AT2G19890, GLR1.1, AT1G22420, AT2G18938, AT2G23755, AT1G61400, AT5G46020, AT1G49470, AT4G01030, YUC8, ETP1, AT4G19360, CYP705A24, AT4G19633,
RPS17, AT5G28690, SS2, AT5G24570, CLE16, AT3G17520, AT1G33760, AT2G14980, AT5G62820, AT5G47229, AT5G18850, MYB16, AT3G26580, AT1G64290, EMB1290, AT4G39020, SRF5, MKK10, AT5G19740, AT3G51360, AT4G02190, AT3G24200, CHX14, PORB, AT4G30670,
AT4G17150, AT1G53820, iqd32, TBL2, AT1G26921, AT5G10620, PMI1, AT3G05130, AT1G51840, AOX1B, AT1G05510, UGD1, CYT1, AT5G33285, AT2G04540, AT4G01230, AT3G05640, AT1G50120, CYP93D1, ACLB-2, NUDT10, AT5G26300, DML2, SHB1, AT1G29475,
AL7, AT5G63520, AT1G36220, MBD7, AT4G29640, AT3G63360, YUC1, AT3G46385, CB5-C, PHO1;H1, GER1, AT1G62420, AT1G70280, ROP1, AT2G06930, AT5G07380, AAP1, AT3G07320, PLC2, AT2G03250, GIP1, SPPL5, AT3G24450, AT4G17470, AT5G03435,
CXE16, AT5G44260, AT5G49110, EDA31, AT5G66790, LRL1, AT1G55270, TPS10, AT3G15330, AT1G60520, AT1G05990, AT4G33060, ERF3, AT3G27095, WRKY25, AT2G22890, AT2G12890, AT5G22730, AT4G31470, AT5G25850, NAC047, AT2G15120, AT1G07070, AT1G52070, AT1G30050,
ADF9, ABCG16, AT2G16710, OFP7, RDR1, PETC, GLIP1, HR4, PIE1, AT1G28685, MIR868, AT3G47160, AT2G18721, HMA4, AT4G33230, TRFL4, AT3G20220, BAM6, AT2G34350, AT5G10010, PYL7, RALFL33, AT5G23535, AT3G05950, AT4G29030,
AT4G17700, AT3G21320, AT3G05220, KNAT3, UBC18, AT1G73610, AT2G20080, AT2G14095, AT3G51670, AT5G52780, AT4G00560, CYCP2;1, AT2G03955, MDO1, SDP1-LIKE, AT1G64020, ALY3, AT1G13310, AT3G59840, AT4G17900, AT3G49070, AT5G06190, AT3G46616, SERAT1;1, FAR4,
AT3G15534, BAS1, AT3G13672, PRMT10, AT4G18090, AT1G63600, AT5G16350, AT4G28290, AT5G51560, CYP38, ARA7, MIR165b, AT4G29560, MOP10, AT2G44380, UGT73D1, UGE3, AT5G47306, GSTU18, AT1G77095, AT4G34588, AT1G01870, AT4G29650, AT1G07615, AT2G34000,
ERF8, ADAP, AT5G03820, AT1G08280, AT5G56390, AT2G16405, AT5G53700, AT3G50290, CRK31, IDD12, AT3G56060, AT1G25400, AT3G22968, HKL3, AT1G27860, AT2G42370, AT3G05155, AT1G55690, LSH5, AT4G22066, AT5G59130, AT1G09370, AT1G43610, AT5G57730, AT1G27000,
AT1G30925, AT1G36840, AT2G05060, ARI6, AT1G43666, AT1G22350, PWD, CLE7, MBD9, MSL5, OPR2, AT2G15045, AT2G29820, AT1G43600, RIC4, AT5G57770, AT2G45990, C/VIF1, AT5G20310, AT5G35736, AT1G19880, BSL3, AT5G19250, BUB3.1, AT5G65180,
PMAT2, AT1G52540, AT5G37970, LHT1, AT4G08330, AT5G19700, AT5G47530, AMY1, AT4G16190, AT5G62360, PP2-B5, AT2G06985, AT3G17110, MYB86, AT2G16367, CHX11, GNA1, AT2G26490, AT1G70020, FMO GS-OX3, AT1G68280, cdc2cAt, AT2G41410, AT2G46787, TEL1,
AT4G29630, SOB5, LCR31, AT5G38270, AT2G04050, LCR54, AT5G11090, ABCB9, TLP1, TTA1, CSLG2, AT5G23970, HSFB4, AT1G65170, HA8, P5CS2, AGO3, UBP23, PDF2.1, EC1.2, AT1G05675, iqd2, AT3G52320, AT2G41450, AT5G61350,
STP6, DBR1, AT1G60240, AT1G47730, AT4G38860, TPPG, MYB46, BAM3, AT5G49920, AT2G37750, ASE3, AT3G60920, FYPP1, Cand8, AT3G14060, PHI-1, CYP708A2, AT1G63220, SETH1, AAP3, AT4G24350, AT3G28420, PRK6, AT1G30860, AT5G02760,
AT3G47400, AT4G19570, AT3G56891, AT4G11175, AT1G52660, MIR397a, WAKL5, AT5G09770, AT1G58090, AT4G04980, AT1G62520, AT5G38310, HSFA6A, AT1G10400, AT4G10360, AT1G42450, CYP51G1, AT2G46300, AT1G10640, AT4G07720, AT3G25610, AT3G49510, TAF14, PEN2, AT1G68500,
MYBR1, WRKY30, AT5G52420, AT2G41473, AT1G08040, AT2G46550, CcdA, AT4G27390, AT1G11160, AT2G32170, AT3G42316, ICK6, AT2G38350, BZO1, AT3G54100, AT5G63087, AT3G20360, OPT5, IAA2, AT4G06570, AT2G20970, AT1G80450, sks5, AT5G38393, AT2G15300,
AT3G53040, PLDP2, RLK, XRCC2, AT5G51930, AT5G45085, PPC4, KEA4, RAB28, AT5G09560, AT3G42890, AT5G11620, AT3G53550, SQE3, NAC075, AT3G27965, AT1G07190, CLE9, AT1G71000, AT3G01085, AtMYB103, SIEL, CYP71B38, AT3G15040, PUM14,
AT1G55550, AT2G16050, RBCS3B, AT2G34080, AT3G21791, CPK27, TBL3, AT2G34910, EDA5, AT5G37475, AT1G30700, AT5G24790, AT5G18407, AT1G51890, AT2G36430, AT5G48690, WRKY36, AT1G20920, AAE7, AT1G30935, SAG29, AT3G09570, KLCR1, BZIP25, MYB32,
PSD3, AT3G02740, AT4G09870, AT4G08098, AT2G47360, AT1G36070, AT4G03285, BCAT-2, AT3G61680, SIAR1, CUL3B, AT5G45850, AT1G34575, AT1G09230, AT5G35050, AT1G43910, AT3G28590, AT5G66080, AT4G18920, RHA2A, AT5G26100, AT3G18460, AT1G76580, IAA8, AT2G30505,
AT5G38250, AT1G12850, AT5G14440, AT5G56850, MYB70, TRP1, CLE44, EC1.3, AT5G59360, AT2G38920, FMO GS-OX4, AT2G27670, AT3G49055, NTF2B, AT1G80150, AT3G12420, AT5G58980, BGLU7, AT1G20790, SDR4, AT2G43871, SNRK2-8, AT5G37442, AT1G23510, AT1G30830,
AT2G23400, ATTPPA, AT3G23770, EMB2271, AT1G27180, AT5G54990, FUS3, AT3G11580, DPE1, AT5G23235, AT5G38396, GRF2, AT4G09440, NST-K1, CYP72A7, MIOX2, MYB10, WAKL2, AT3G03140, PLL3, AT1G62660, PR5, p24beta2, AT4G25400, OPT7,
AT5G54585, HIPL2, AT1G01660, AT4G33890, AT3G47050, BGAL5, AT5G52890, AT2G28780, ABCA5, AT2G17760, PRL1, CAX4, TTG2, AT5G04780, AT2G18570, RLM3, AT3G13825, MIR858a, AZI1, AT1G26730, CHX6A, PNG1, AT3G33163, AT5G64230, ZF2,
AT5G45973, AT2G45040, BGAL17, NRT1.1, AT1G66820, IRX3, PRA8, AT4G19902, GSTF7, CCD7, CYP71B34, AT3G60090, NCED2, CESA9, APK, AT3G05620, VPS28-1, AT1G27213, ERD7, AT5G08480, AT5G23180, SIP4, AT5G43420, AT3G18500, AT1G74010,
AT5G39460, AT2G38240, CHLM, AT5G18525, RL5, LTL1, AT1G17130, CBL9, CHIL, ATCSLA15, PFK7, AT3G59070, G3Pp2, AT4G16030, NANA, AT5G49525, PUB15, SNL2, AT1G26970, AT1G21350, AT5G17580, AGL23, AT5G54148, LAG13, AT4G22640,
YSL6, AT1G42480, SBP3, AT1G79620, AT3G57460, ZIP11, AT3G09870, ANNAT3, BAM2, AT5G60010, MYB101, AT1G50330, AT1G70750, AT3G22970, HEXO3, emb2731, HCF136, AT2G21840, AT5G64030, IDD5, REME1, AT1G36110, AT5G37220, GR-RBP1, DRP4D,
AT3G05070, AT1G68220, AT4G01810, MRH1, ACR8, bHLH093, AT2G30766, AT3G18720, CYP76C2, EMB2083, CRK23, AT5G44540, AT5G25420, AT4G13590, AT1G58460, AT1G78400, HVA22K, AT1G29640, ESM1, AT2G44930, PSBO2, AT3G21710, AT1G50470, AT2G47670, AT4G32510,
DFC, scpl36, AT1G55265, AT4G33830, AT3G58877, AT5G02570, AT5G11840, AT3G24715, AT4G02650, BAM5, NAC096, AT1G30910, AT4G05632, CYP98A3, AT1G11990, AT3G44755, SK10, LAC3, CYP96A15, AT5G62865, TIF3H1, AT1G70470, WAG1, ABCG38, AT5G66260,
AT4G15610, SUS3, AT4G28330, ACS11, CYP71B33, AT3G46990, AT5G54040, AHL1, ATCHX13, GSTU14, AT2G05960, AT4G38940, AT4G19112, AT1G52220, BXL2, CEG, ALDH3F1, AT1G65140, AT4G08510, AT5G44360, NRT2.2, AT1G19160, PSD2, AT4G19110, APG12B,
ENODL4, AT4G20080, RLP21, AT4G08360, TRM4, PG2, EXLA1, AT3G10590, AT4G36520, AT1G62320, ATG8E, UGT74F2, AT4G22754, CYP76C5, AT3G14855, RIC5, ZW18, AT1G30070, RTM3, AT5G39863, AZG2, VIP1, SK19, TTL1, AT1G64295,
AT1G66130, AT5G07850, AT4G12520, AT5G15120, U49.1, AT4G37180, AT1G13930, OPT8, TBL8, AT5G47435, AT2G36200, AT1G54230, CSLD2, AT1G61575, AT3G58030, AT4G06494, AT5G16920, AT1G56520, GSTF12, CNGC8, AT4G28460, AT4G14730, AT1G47578, CNGC16, RABB1a,
AT5G63930, AT5G42010, AT2G17477, AT5G37450, AT3G20200, AT1G30080, AT1G62181, AT1G76370, DAZ1, ACS, QWRF4, AT3G44700, AT5G42720, CIL, SAP7, AT3G58130, AT3G61720, MIR406, UGT89B1, AT1G53180, AT1G75000, NAC052, DEG3, AT3G13686, AT3G09450,
AT1G06070, TBL1, AT3G61560, AT3G03855, PRP40A, AT2G24700, AT3G63003, AT3G51090, DOF4.7, MIR172d, AT4G32760, AT1G61060, AT5G23100, ABAP1, PMZ, AT4G19520, PAP1, POLGAMMA1, AT3G46240, NAC094, NIP3;1, CYP716A2, AT1G23520, AT1G17495, AT2G21510,
CASP2, AT3G21590, AT5G38340, AT1G64800, KCS19, AT2G37910, ARO1, scpl44, ABCG29, IAA10, AT5G02090, NAC057, AT2G39670, AT2G01610, AT2G39630, AT4G35850, AT1G68568, AT2G16505, AT1G76290, RGLG3, LAS1, AT3G19500, AT5G47050, AT3G44796, SBT4.12,
AT2G37585, AT3G14480, GLR2.4, AT4G09120, NUDT8, AT3G11773, WAVH1, AT4G29610, AT1G60160, AT4G33150, IAA1, AT3G09320, AT1G15385, PR4, AT1G06265, AT5G43520, AGP5, NAC024, WRKY23, OZF2, RBP1, AT1G04330, AT1G31490, MP, ETR2,
EML1, AT4G17830, CID9, HMGB1, AT2G33850, UNE2, AT1G50070, AT2G41930, AT3G43710, DCL4, AT5G60090, AT5G04810, HUB2, AT5G55420, DUF7, AT5G53635, AT3G16510, PTAC13, AT1G08125, AT5G67540, MIZ1, OCT1, BT1, AT3G54800, ATDUF1,
AT5G04386, AT1G30190, AT1G30820, AT1G65130, AT1G21790, AT2G22650, AT1G14240, AT3G62650, AT3G51325, XTH18, DIR6, RIP3, AT2G24320, AT5G58660, APC1, STR18, GSO2, AT3G10540, AAE12, UF3GT, AT4G29570, AT4G22820, HIPP25, AT1G65875, AT1G02020,
AT2G36770, AT2G25740, AT2G26800, TT5, AT2G17460, PAPS3, AT5G44550, AT3G60340, AT1G35780, AT2G42450, LON3, AT5G62890, AT5G15690, AT2G24550, AT2G07470, AT5G32975, VPS28-2, AT1G67270, AT2G18150, AT1G64540, AT1G33440, ABCI16, AT5G40690, AT1G49960, AT4G31240,
GAMMA-VPE, AT4G16050, HB-2, AT5G63410, RD21A, AT1G06590, AT5G18090, AT2G19220, MYB49, PIN7, APC6, AT3G42178, AT1G38430, AT1G26390, AT2G36700, TOPP6, UKL3, FAF3, AT2G45820, IAA29, AT2G32235, PSAF, AT5G47818, AT3G45210, PEN1,
AT5G45530, AT3G49810, AT3G08670, AT5G66650, AT5G64790, AT1G19540, AT4G24790, AT1G79245, AT3G45760, AT1G02650, AT1G09390, TPS1, AT5G05180, RCI2A, RGXT2, IDL3, GSTU20, PUB23, IDD16, AT3G21010, KMS1, AT1G64920, AT2G40130, AT3G19508, AT4G28100,
AT1G62981, NEK2, ACS9, AT2G05330, AT1G33340, STP12, HUA2, AT2G19410, AT1G73750, AT2G39860, AT5G54010, AT5G16286, GEA6, AT1G21660, AT4G18860, SON1, IBH1, AT1G22160, AT5G19580, CXE17, ABIL3, AT3G63320, CYP702A1, CYP735A2, AT1G68350,
AT1G33290, AT5G27140, AT1G73320, AT1G66870, AT5G58412, WRKY65, AT3G14515, AT5G22270, AT4G36700, TT12, AT1G66100, AT4G16830, AT2G25460, AT5G37140, PUM22, RR20, MYB6, AT5G11930, AT3G58330, AT4G21250, AT5G35830, SUS6, AT1G27670, AT5G53110, IRX1,
AT2G21920, AT1G65295, AT2G42180, AT1G62305, AT5G24040, AT5G26150, AT1G50680, AT5G16360, NPQ4, AT2G16668, ABCC14, p24delta5, AGP10, EMS1, AT5G44760, LCR11, AT1G71280, AT4G18570, AT2G11190, FAR1, AT4G24060, AT4G13790, AT5G18600, AT3G49051, CHX16,
DAZ2, ATBRXL2, SAUR20, AT1G27170, AT3G20280, AT1G36300, AT1G43010, ABCG2, AT5G59100, AT5G49280, CLPB2, AT2G18330, AT1G14040, AT2G18860, AT1G13410, AT1G67328, AT1G10340, CLPS5, FHY1, AT3G60110, GSTU25, PUX3, AT1G06923, TRFL1, LOX1,
OCT5, AT5G57080, AT2G33420, FD, AT3G45330, AT1G24405, IKU2, AT4G21890, DGR1, ORC5, AT5G44820, AT4G09130, CYP76C1, ERL1, NAC023, AT3G20990, CLE41, AT3G13965, AT3G61947, BRL2, DIN10, AT5G13940, AT1G63530, AT2G07320, AT1G77480,
AT3G48346, AT3G30300, MEI1, AT4G18255, AT5G37476, AT2G19825, AT5G02420, NAC049, NAC036, UBC10, AT4G20190, AT3G52330, AT1G65160, BAG2, DD18, WRKY61, AT3G51410, AT4G31080, WRKY2, MLP-300B, AT1G03990, LHT7, XTH21, AT3G05770, UMAMIT36,
LBD37, VAB1, CKX2, AT3G19320, AT3G28610, AT5G16880, AT5G22180, AT1G66210, MLO9, GA1, AT1G70550, LBO1, AT2G05600, AT1G49050, AT4G35820, CSLE1, CSLG1, iqd15, ADC2, AT1G15800, TBP1, ATHB13, XLG2, ATRX, AT4G11745,
AT2G24160, UBP18, AT1G53543, GTE3, FAD2, AT1G06148, AT3G23040, AT1G72800, AT4G31960, GMI1, VSP1, AT3G52350, AT3G05545, AT2G35615, AT3G42054, AT5G28823, KING1, STO, AT1G38185, AT2G29430, AT1G54550, AT3G26010, AT3G54802, AT3G22440, AT3G10912,
MYB28, AT1G20500, ATCES1, NAC007, AT1G15450, WAK3, AT4G23540, AT1G68620, AT5G41250, AT3G45050, AT3G06880, RBK1, AT3G01350, AT1G30845, CYCA2;3, UCN, AT3G04180, AT1G15140, FRO5, AT4G25090, AT1G24430, AT5G50230, AT1G77930, AT3G53310, AT5G42490,
AT5G41560, UGT74F1, CYP81D5, AT3G27950, CKB4, AT2G34740, TBL4, AT5G17847, AT5G39861, AT4G17612, ABI5, AT5G44418, AT1G73850, AT1G78450, AT1G76940, CLPX, CSLC04, PHOT1, EIN2, AT2G33780, GTR1, AT5G37550, AT5G62065, PYK10, HB-8,
AT3G60490, AT2G38100, AT5G41401, ARR4, AT5G53490, CP1, AT4G35680, AT3G56080, AT5G60190, TAF11, NBP35, AT5G54400, KP1, scpl33, CYP94B3, AT1G72700, AT3G15350, AT3G12540, KAT1, AT5G53540, ADF3, AT3G55430, AT1G69840, AT1G66940, AT4G17670,
AT4G35670, AT3G43220, AT1G65940, AT5G51920, NAP, AT3G46420, AT3G24260, AT4G33810, AT2G41890, AT3G46210, CYP71B32, AGL82, VEP1, AT1G30710, AT2G16890, NAGS1, AT2G19910, AT3G14520, AT1G16770, AT3G15960, AT1G50020, TIP1;3, ABCB7, AT1G14730, TCH2,
PP2AA2, ECHIA, ADR1-L2, CPK18, TT4, PRXCB, AT3G63290, GA2OX8, AT3G42800, AT1G21330, AT2G37435, PHB, AT4G29103, AT3G48185, SK6, AT1G74820, AT3G24240, AT1G57660, emb2076, AT2G22070, LCR56, AT4G19730, AT3G57710, ABCA2, CYP704A1,
PDF2, BAM1, AT1G67340, AT1G71940, AT3G01880, AT2G34890, AT1G31550, AT3G59500, VPS24.2, AT4G08652, AT4G16630, LCR76, AT5G25010, AT4G32480, BLH4, FLS5, AT5G22310, AT4G28740, AT3G62070, AT4G04170, PDF1, GLR2.7, AT1G56710, AT2G45300, AT5G55790,
AT1G61260, JAL34, AT1G69760, AT4G35030, AT1G55590, AT3G11150, AT1G11230, AT1G69460, AT3G07570, FAD6, HB-7, SUVH9, KLCR2, AT4G25930, XIE, AT4G26130, AT5G37650, CSY1, TH8, AT3G05350, AT4G00840, AT2G05800, AT4G04340, AT3G06220, AT1G70120,
AT4G34320, VHP2;2, PLA2-DELTA, AT5G57070, AT4G38250, AT5G26114, AT4G04990, ASHR2, AT1G17620, CPK25, GILP, AT4G32785, AT2G38790, AT2G29010, AT2G39855, AT5G41310, AT2G33690, AT5G52050, AT5G43870, MKK7, AT4G05380, AT4G30350, AT1G72460, AT4G33970, BGLU5,
RTE1, PP2C5, AT5G44375, SCPL32, AT5G65207, AT2G47120, MIR173, ARF6, AT3G16850, AT5G60700, THIC, AT3G23470, MSH6, AT2G16220, AT1G23390, AT2G34380, COW1, AT4G10060, AT1G02670, AT2G08986, AT3G58230, PFA-DSP1, AT1G58122, AT4G19045, AT4G30030,
IPS1, AT3G10820, AT5G39450, ESK1, PRP1, EMB2729, AT1G11770, CYCA1;2, AT4G11845, AT1G23040, SGR2, AT5G25320, MYB9, AT1G03740, AT1G61880, AT3G19240, scpl48, SPT, AT1G16180, AT4G15970, AT4G11700, AT1G34490, AT3G63233, AT5G25280, AT1G05020,
AT5G61890, AT1G18390, AT2G37820, MSI3, AT1G68490, AT5G13810, GIP2, AT1G52110, AT1G30016, AFB5, ATM, TLP3, AT3G56280, AT3G44605, ERF14, AT3G21050, AT1G51900, QPT, AT5G48130, AT5G48710, VSR2, AT1G14345, ERF104, LCL1, AT5G28635,
PER64, EXO70A2, AT5G35660, MIR164b, AT1G07050, AT5G62460, AT1G49610, NAC077, AT2G41150, AT1G80250, PHB7, AT1G52190, PI, CAD9, AT5G54865, CAB2, OPT2, AT5G10660, ROPGEF11, AT3G45190, CSLD4, AT4G09100, AT1G52780, AT3G50390, AT1G51410,
PUM5, AT1G27930, AT4G14301, AT1G78990, AT2G01900, SPL2, AT5G58110, AT1G73490, LCR49, AT1G71370, AT1G57720, AT3G03890, AT3G08762, AT3G20710, AT5G37320, IRT3, AT1G26720, NAC048, AT3G55646, AT3G09975, AT3G46770, AGF1, AT3G47030, AT3G22436, AT3G22770,
BAK1, AT5G38005, AT5G67620, IBR1, AGL99, AT3G41761, GOA, CYP706A1, AT3G48380, ABCG23, RXF12, AT4G26540, AT3G50376, AT5G40900, NAC074, AT5G53588, AT3G23870, AT4G11300, AT2G32050, AT4G19420, ENODL18, AT4G34670, AT1G70880, AT1G11960, WRKY58,
ESL1, CYP76G1, FZR3, MAPKKK20, GLN1;4, AT3G55590, GLP7, AT5G41840, APK2A, ACT4, CYP86C1, APL, MEB2, BBX31, ABIL1, AT5G22490, AT1G28720, AT4G14650, DBP1, CYP71B10, AT2G44820, ILL5, LBD5, OFP2, AT3G45120,
AT5G40050, AMT1;4, AT5G58750, JOSL, AT5G51260, UMAMIT13, AT3G45790, AT3G18670, DAF1, AT2G46140, AT1G32680, MEB1, AT2G22270, SRS7, AT5G23690, ROPGEF13, GATA9, AT5G19170, CYP81D4, ILR3, CSLB01, ACS5, AT3G42886, AT1G30180, AT4G28800,
AT3G28780, PYD4, VAMP727, AT5G57510, MC3, AtIPCS1, AT3G60710, AT3G13700, UGT72E2, AT2G37950, LTPG1, AT5G57670, AT5G01070, AMSH3, AT3G55600, AT4G14610, EXPA9, AT3G28193, CPK29, AT1G69420, TMAC2, AT2G04480, AT2G30560, AT2G43700, ABCG42,
AT3G51220, CYP71B2, AT5G24450, AT4G31630, AT3G05935, RLP36, AT3G30122, AT3G16610, BUD2, FH4, AT2G26100, AT2G34450, AT1G66430, TT10, CLL1, IQD19, AT2G39360, AT3G26935, DOF2, AT1G62780, AT1G24212, AT1G66830, AT3G62380, AT1G54890, AT3G23310,
AT1G29080, AT4G37420, AT5G18490, AT1G11608, XIP1, ARCK1, AT4G14280, AT1G32860, HTA7, AT3G43425, CESA2, AT1G28090, AT4G12270, AT1G77682, AT5G67640, AT1G16950, AT3G22340, AT2G36440, NHL1, GGR, YUC9, NAC001, AT3G57540, AT3G59860, AT2G23680,
PGSIP4, TPR12, AT5G01250, AT1G60750, AT5G38780, AT3G10320, AT2G41231, AT2G20670, AT1G29320, AT1G27050, ABCG19, AT4G34480, RGLG2, WRKY31, CKI1, AT5G03795, AT3G22133, AT5G50450, AT3G61300, AT4G37810, GH9A1, AT3G23360, NTL, AT1G80170, AT2G29930,
AT2G14200, AT3G01410, AT5G56880, AT1G26200, UFO, SCPL34, AT3G50295, AT5G49770, PSAD-1, AT5G48060, AT3G21781, BBD1, PTAC16, AT2G29040, PUP6, AT5G61290, COBL10, AT1G62760, AT5G14980, CAT4, AT4G37860, NAC085, AT1G01630, AT3G60420, AT5G32072,
AT4G26470, EGY2, AT1G20520, AT2G14535, SMAP1, AT2G40450, FLA15, PUM18, GLP5, ATCHX1, SDH2-3, AT3G29800, ARPC1B, AT3G48240, AT2G15325, GLR2.9, AT3G22560, AT1G03515, MES10, MEE66, AT3G27520, SEF, ANAC087, AT2G38646, ZFN2,
VIM1, AT5G44660, PAP11, AT1G19260, ACT9, AT3G55650, AT5G25102, AT3G50030, UGT71B8, AT3G58795, NUDX13, AT5G01365, NSP4, AT5G56980, SR1, AT2G42520, TCP-1, FACE2, AT3G55540, FRD3, AT2G05340, AT3G52860, WNK2, AT3G25460, AT5G54200,
AT5G62730, AT1G33320, AT1G77655, AT2G43930, AT1G73580, SK42, AT1G31720, AT4G20800, AT1G05562, AT5G05280, NIK2, AT4G16790, NAC012, AT1G74940, ZPR1, AT4G21780, AT5G63130, AT5G27945, AT5G55450, AT1G59860, CW14, AT3G14452, NRT1.6, MAA3, AT1G17744,
ZAT6, GASA5, AT5G05330, LSH9, AT4G23030, AT5G06278, CYP94B1, PREP1, SAMDC, GLR2.3, PBP1, AT2G29280, GATA4, AT1G32250, AT1G78010, DL1, AT4G33980, FRS3, AT3G47660, MIR169b, AT4G06700, AT2G17556, GLTP1, KAC2, AT4G16000,
AT3G11490, PLA2-GAMMA, GIK, WRKY10, UMAMIT30, AT3G05320, AT1G20735, AT1G21920, AT1G10810, AT3G24460, BGAL1, MSH1, AT5G53010, AT4G22592, AT3G50180, RGS1, PLA-I{beta]2, AT4G05495, AT1G25240, PEPC1, AT1G74360, WRKY17, AT1G53660, AT2G46375, AT2G43150,
AT4G10080, PHB5, AT4G30240, AT4G21260, AT5G41491, SCRL27, RBP47B, AT1G31772, MIR164a, PSBR, MS5, GATA20, AT5G54375, AT2G18540, AT2G34170, MT1C, AT2G24650, BOP1, BOA, AT4G18425, AT1G47610, AT1G53010, UMAMIT27, DMR6, MAPKKK16,
AT5G15190, AT2G16760, AT2G28390, AT3G45390, PIMT1, AT1G34060, Cand2, AT3G59340, AT1G31530, SCO1, PPC1, NPY5, AT5G13140, MRN1, AT5G03120, AT3G05910, AT4G27510, AT4G37710, DOX1, AT4G16930, SADHU10-1, AT3G21570, MCA2, AT1G52820, AT1G61750,
AT3G53930, AT1G01240, KCS2, AT3G03726, AT1G12320, TPS21, JP630, AT3G53680, CYCP4;3, ABCG26, MLO13, HERK2, AT4G08280, BPS3, NUDT22, NADP-ME3, AT2G25450, AT4G09940, AT5G13350, ENODL20, AGL94, AT1G74530, LATE, AT5G37490, AT5G55150

Transcription factor: CUC3 (AT1G76420)
